# RO0318161-000

Organism: Homo sapiens
Source: Probes & Drugs

Targets (13):
- PRKCB (protein kinase C beta): biochemical pActivity 7.59
- PRKCH (protein kinase C eta): biochemical pActivity 7.58
- PRKCQ (protein kinase C theta): biochemical pActivity 7.58
- PRKCE (protein kinase C epsilon): biochemical pActivity 7.58
- PRKCG (protein kinase C gamma): biochemical pActivity 7.58
- PRKCA (protein kinase C alpha): biochemical pActivity 7.58
- ACOX1 (acyl-CoA oxidase 1): inhibitor; biochemical pActivity 5.96
- TBK1 (TANK binding kinase 1): biochemical pActivity 7.59
- PDXK (pyridoxal kinase): inhibitor; biochemical pActivity 6.06
- PRKCD (protein kinase C delta): biochemical pActivity 7.58
- PRKCZ (protein kinase C zeta): biochemical pActivity 7.58
- GSK3A (glycogen synthase kinase 3 alpha): inhibitor; biochemical pActivity 5.89
- PRKACA (protein kinase cAMP-activated catalytic subunit alpha): biochemical pActivity 5.31
